Disease: familial erythrocytosis 2
Species: Xenopus laevis
Database: Alliance of Genome Resources disease annotations
Description: A primary polycythemia that has material basis in homozygous or compound heterozygous mutation in the VHL gene (608537) on chromosome 3p25.
Identifier: DOID:0060474
Synonyms: autosomal recessive benign erythrocytosis; Chuvash erythromatosis; Chuvash polycythemia; Chuvash type polycythemia; ECYT2; familial erythrocytosis 2, autosomal recessive
Parent terms: is a autosomal recessive disease; is a primary polycythemia
Evidence codes: IEA electronic annotation

Associated genes (2):
- vhl.L (von Hippel-Lindau tumor suppressor L homeolog): implicated via orthology, IEA based on VHL (Hsa)
- vhl.S (von Hippel-Lindau tumor suppressor S homeolog): implicated via orthology, IEA based on VHL (Hsa)
